# NR2F6 (nuclear receptor subfamily 2 group F member 6) (part 2 of 5)

Organism: Homo sapiens
Source: GTRD 20.06
Method: at least one ChIP-seq meta-cluster of the factor in the promoter, -1000 to +100 bp from the transcription start site

Bound genes, continued:
CRAT, CRB2, CRB3, CRBN, CRCP, CREB3, CREB3L1, CREB3L2, CREB3L3, CREB3L4, CREB5, CREBBP, CREBL2, CREBRF, CREBZF, CRELD2, CREM, CRIM1, CRIM1-DT, CRIP1, CRIP2, CRIPT, CRIPTO, CRISP1, CRK,
CRKL, CRLF2, CRLF3, CRLS1, CRNKL1, CROCC, CROCCP2, CROT, CRPPA, CRPPA-AS1, CRTC1, CRTC2, CRTC3, CRYAB, CRYBB2P1, CRYBG1, CRYBG2, CRYBG3, CRYGC, CRYL1, CRYM, CRYZ, CRYZL1, CRYZL2P, CRYZL2P-SEC16B,
CS, CSAD, CSAG1, CSAG4, CSDE1, CSF2, CSF3, CSF3R, CSGALNACT1, CSHL1, CSK, CSNK1A1, CSNK1D, CSNK2A1, CSNK2A2, CSNK2B, CSPP1, CSRNP1, CSRNP2, CSRP1, CST13P, CST5, CST9, CSTB, CSTF1,
CSTPP1, CT45A1, CT45A10, CT62, CTBP1, CTBP1-DT, CTBS, CTCF, CTDNEP1, CTDP1, CTDSP1, CTDSP2, CTIF, CTNNA1, CTNNA2, CTNNB1, CTNNBIP1, CTNNBL1, CTNND1, CTNS, CTPS1, CTSA, CTSB, CTSC, CTSD,
CTSH, CTSL, CTSV, CTTN, CTTNBP2, CTU2, CTXN2, CUEDC1, CUEDC2, CUL1, CUL2, CUL3, CUL4A, CUL7, CUL9, CUTALP, CUX1, CWC25, CWF19L1, CWF19L2, CXADR, CXCL11, CXCL12, CXCL16, CXCL17,
CXCL2, CXCL8, CXXC4-AS1, CXXC5, CXXC5-AS1, CYB561D2, CYB5A, CYB5B, CYB5D1, CYB5D2, CYB5R3, CYB5R4, CYB5R5, CYBA, CYBC1, CYC1, CYCS, CYGB, CYP17A1, CYP17A1-AS1, CYP19A1, CYP1A1, CYP21A2, CYP27A1, CYP2D6,
CYP2E1, CYP2R1, CYP2S1, CYP2U1, CYP2U1-AS1, CYP2W1, CYP3A43, CYP3A5, CYP4F11, CYP4F12, CYP4F2, CYP4F3, CYP4F8, CYP4V2, CYP51A1, CYP51A1-AS1, CYP7A1, CYP8B1, CYREN, CYRIA, CYRIB, CYSTM1, CYTH1, CZIB, CZIB-DT,
D2HGDH, DAAM1, DAB1, DAB2, DAB2IP, DAG1, DAGLA, DAGLB, DALRD3, DANCR, DAO, DAP-DT, DAP3, DAPK2, DAPK3, DARS1, DARS1-AS1, DARS2, DAXX, DAZAP1, DBF4, DBI, DBIL5P, DBNL, DBP,
DBR1, DCAF11, DCAF12, DCAF13, DCAF17, DCAF5, DCAF7, DCAF8, DCBLD1, DCBLD2, DCDC1, DCDC2, DCHS2, DCK, DCLRE1B, DCLRE1C, DCP1A, DCP2, DCPH1, DCTD, DCTN1, DCTN2, DCTN4, DCTN5, DCTPP1,
DCUN1D2, DCUN1D3, DCUN1D4, DCUN1D5, DDA1, DDAH2, DDB1, DDB2, DDC, DDHD1, DDI2, DDIT3, DDIT4, DDIT4-AS1, DDO, DDX1, DDX11-AS1, DDX11L10, DDX11L5, DDX18, DDX19A, DDX19A-DT, DDX19B, DDX21, DDX27,
DDX41, DDX42, DDX46, DDX47, DDX5, DDX50, DDX51, DDX54, DDX56, DDX59, DDX6, DEAF1, DECR1, DECR2, DEDD, DEDD2, DEF6, DEF8, DEFB1, DEFB121, DEFB124, DEGS1, DEK, DELE1, DENND10,
DENND1A, DENND1B, DENND2B, DENND2D, DENND3, DENND4A, DENND4B, DENND4C, DENND5A, DENND5B-AS1, DENND6B, DENR, DEPDC5, DEPDC7, DEPP1, DESI1, DET1, DFFA, DFFB, DGAT2, DGCR2, DGCR6L, DGCR8, DGKA, DGKD,
DGKG, DGUOK, DHCR7, DHCR7-DT, DHDDS, DHFR, DHRS11, DHRS12, DHRS13, DHRS2, DHRS4-AS1, DHRS4L2, DHRS7, DHRS7B, DHTKD1, DHX16, DHX30, DHX32, DHX33, DHX35, DHX36, DHX37, DHX38, DHX57, DHX58,
DHX8, DIABLO, DIAPH1, DICER1, DICER1-AS1, DIDO1, DIMT1, DIO1, DIP2A, DIP2B, DIP2C, DIP2C-AS1, DIPK2A, DIS3L2, DISC1, DIXDC1, DKK1, DLAT, DLC1, DLEU2, DLG1, DLG1-AS1, DLG2, DLG5, DLGAP1-AS6,
DLGAP4, DLGAP4-AS1, DLGAP5, DLK1, DLL1, DLST, DLX2, DLX2-DT, DLX4, DLX6, DMAC2L, DMAP1, DMBX1, DMD, DMGDH, DMKN, DMTN, DMWD, DMXL1, DMXL2, DNA2, DNAAF10, DNAAF11, DNAAF19, DNAAF2,
DNAAF3, DNAAF3-AS1, DNAAF4, DNAAF4-CCPG1, DNAAF5, DNAAF6, DNAAF8, DNAH1, DNAH10, DNAH11, DNAH14, DNAH2, DNAI1, DNAI7, DNAJA2, DNAJA2-DT, DNAJA3, DNAJB1, DNAJB11, DNAJB12, DNAJB14, DNAJB2, DNAJB4, DNAJB5, DNAJB6,
DNAJC11, DNAJC12, DNAJC13, DNAJC14, DNAJC16, DNAJC18, DNAJC19, DNAJC2, DNAJC21, DNAJC24, DNAJC25, DNAJC25-GNG10, DNAJC27, DNAJC27-AS1, DNAJC5, DNAJC7, DNAJC8, DNAJC9, DNAJC9-AS1, DNAL1, DNASE1, DNASE1L1, DNER, DNHD1, DNLZ,
DNM1, DNM1L, DNM2, DNMBP, DNMT1, DNMT3A, DNMT3L, DNPEP, DNPEP-AS1, DNPH1, DNTTIP2, DOC2A, DOCK2, DOCK4, DOCK6, DOCK7, DOCK7-DT, DOK1, DOK3, DOK4, DOK6, DOK7, DOLK, DONSON, DOP1A,
DOP1B, DOT1L, DPAGT1, DPCD, DPF3, DPH1, DPH5-DT, DPH7, DPM2, DPP3, DPP7, DPP8, DPP9, DPY19L1, DPY19L3, DPY19L3-DT, DPY19L4, DPY30, DQX1, DR1, DRAM1, DRAM2, DRAP1, DRC10, DRC12,
DRC2, DRC3, DRC4, DRC7, DRD3, DRG1, DRG2, DROSHA, DSC2, DSCR9, DSG1-AS1, DSG2, DSN1, DSP, DSP-AS1, DST, DSTYK, DTD1, DTL, DTNB, DTWD1, DTX2, DTX4, DTYMK, DUS1L,
DUS2, DUS4L, DUSP1, DUSP10, DUSP11, DUSP12, DUSP13B, DUSP14, DUSP16, DUSP22, DUSP28, DUSP3, DUSP6, DUSP9, DUT, DVL1, DVL2, DVL3, DXO, DYDC1, DYNC1I1, DYNC1LI1, DYNC2H1, DYNC2I1, DYNC2I2,
DYNC2LI1, DYNLL1, DYNLL2, DYNLL2-DT, DYNLRB1, DYNLRB2, DYNLT1, DYNLT2, DYNLT4, DYRK1A, DYRK1B, DYRK3, DYRK4, DYSF, DZIP1, DZIP3, E2F1, E2F2, E2F3, E2F6, E4F1, EAF2, EAPP, EARS2, EBAG9,
EBI3, EBLN3P, EBPL, ECD, ECE1, ECE2, ECH1, ECHDC2, ECI1, ECI2, ECI2-DT, ECPAS, ECSIT, EDC3, EDC4, EDEM1, EDEM3, EDF1, EDRF1-DT, EEA1, EED, EEF1A1, EEF1A1P23, EEF1A1P45, EEF1AKMT2,
EEF1AKMT3, EEF1B2, EEF1D, EEF1DP6, EEF2, EEF2K, EEF2KMT, EEFSEC, EEIG1, EEPD1, EFCAB10, EFCAB12, EFCAB13, EFCAB14, EFHC1, EFHD1, EFL1, EFNA1, EFNA3, EFNA4, EFNA4-EFNA3, EFTUD2, EGFL7, EGFR-AS1, EGLN2,
EGLN3, EGOT, EGR1, EHBP1, EHBP1L1, EHD1, EHD2, EHD4-AS1, EHHADH, EHMT1, EHMT2, EI24, EID2B, EIF1, EIF1AD, EIF1B, EIF2AK1, EIF2AK3, EIF2AK3-DT, EIF2AK4, EIF2B1, EIF2B2, EIF2B3, EIF2B4, EIF2B5,
EIF2D, EIF2S1, EIF3B, EIF3E, EIF3F, EIF3G, EIF3H, EIF3I, EIF3J, EIF3J-DT, EIF3K, EIF3M, EIF4A1, EIF4A2, EIF4A3, EIF4B, EIF4E, EIF4E2, EIF4E3, EIF4EBP2, EIF4EBP3, EIF4ENIF1, EIF4G1, EIF4G3, EIF4H,
EIF5, EIF5A, EIF6, EIPR1, ELAC2, ELAPOR1, ELAVL1, ELF1, ELF2, ELF3, ELFN1, ELK3, ELK4, ELL, ELL2, ELL3, ELMO1, ELMOD3, ELN, ELN-AS1, ELOA, ELOA-AS1, ELOA2, ELOF1, ELOVL1,
ELOVL2, ELOVL2-AS1, ELOVL6, ELOVL7, ELP1, ELP2, ELP3, ELP5, ELP6, ELSPBP1, EMC1, EMC1-AS1, EMC10, EMC3, EMC4, EMC7, EMC8, EME1, EME2, EMG1, EMG1-1, EMID1, EMILIN1, EMILIN2, EML2,
EML3, EML4, EML6, EMP2, EMSY, EMSY-DT, EMX1, ENAH, ENC1, ENDOG, ENKD1, ENKUR, ENO2, ENO3, ENOPH1, ENOSF1, ENOX2, ENPP1, ENPP3, ENSG00000004866, ENSG00000105793, ENSG00000111671, ENSG00000114374, ENSG00000115239, ENSG00000116957,
ENSG00000120709, ENSG00000124224, ENSG00000124593, ENSG00000130703, ENSG00000136315, ENSG00000139323, ENSG00000140650, ENSG00000141858, ENSG00000141979, ENSG00000142539, ENSG00000144785, ENSG00000146147, ENSG00000148362, ENSG00000150526, ENSG00000151067, ENSG00000151327, ENSG00000154874, ENSG00000156273, ENSG00000158169, ENSG00000158747, ENSG00000159216, ENSG00000163156, ENSG00000163602, ENSG00000164053, ENSG00000165121,
ENSG00000166848, ENSG00000167774, ENSG00000167807, ENSG00000169084, ENSG00000169093, ENSG00000169662, ENSG00000170089, ENSG00000170919, ENSG00000172014, ENSG00000173366, ENSG00000174403, ENSG00000174840, ENSG00000176752, ENSG00000176912, ENSG00000176933, ENSG00000177337, ENSG00000178636, ENSG00000178882, ENSG00000179277, ENSG00000179362, ENSG00000180189, ENSG00000180385, ENSG00000181135, ENSG00000181222, ENSG00000181741,
ENSG00000182057, ENSG00000182621, ENSG00000184068, ENSG00000184220, ENSG00000184414, ENSG00000185168, ENSG00000186152, ENSG00000186301, ENSG00000186854, ENSG00000187534, ENSG00000188002, ENSG00000188280, ENSG00000188850, ENSG00000196096, ENSG00000196295, ENSG00000196605, ENSG00000196741, ENSG00000196826, ENSG00000196951, ENSG00000197099, ENSG00000197445, ENSG00000197536, ENSG00000197670, ENSG00000197912, ENSG00000197943,
ENSG00000198106, ENSG00000198211, ENSG00000198454, ENSG00000198788, ENSG00000198948, ENSG00000200084, ENSG00000202360, ENSG00000203321, ENSG00000203441, ENSG00000203804, ENSG00000204003, ENSG00000204055, ENSG00000204709, ENSG00000204872, ENSG00000205360, ENSG00000205534, ENSG00000205794, ENSG00000206828, ENSG00000212127, ENSG00000213014, ENSG00000213160, ENSG00000213204, ENSG00000213228, ENSG00000213234, ENSG00000213486,
ENSG00000213856, ENSG00000213888, ENSG00000213904, ENSG00000213946, ENSG00000213999, ENSG00000214145, ENSG00000214439, ENSG00000214546, ENSG00000214646, ENSG00000214759, ENSG00000214772, ENSG00000214796, ENSG00000214900, ENSG00000214999, ENSG00000215110, ENSG00000215146, ENSG00000215154, ENSG00000215158, ENSG00000215380, ENSG00000215447, ENSG00000215483, ENSG00000215790, ENSG00000215838, ENSG00000215878, ENSG00000216775,
ENSG00000217094, ENSG00000217653, ENSG00000217801, ENSG00000218363, ENSG00000218617, ENSG00000219702, ENSG00000220412, ENSG00000220804, ENSG00000222024, ENSG00000223349, ENSG00000223398, ENSG00000223473, ENSG00000223475, ENSG00000223508, ENSG00000223546, ENSG00000223635, ENSG00000223653, ENSG00000223716, ENSG00000223734, ENSG00000223745, ENSG00000223768, ENSG00000223782, ENSG00000223813, ENSG00000223935, ENSG00000223986,
ENSG00000224001, ENSG00000224032, ENSG00000224043, ENSG00000224063, ENSG00000224086, ENSG00000224093, ENSG00000224157, ENSG00000224277, ENSG00000224321, ENSG00000224465, ENSG00000224467, ENSG00000224493, ENSG00000224505, ENSG00000224579, ENSG00000224616, ENSG00000224647, ENSG00000224713, ENSG00000224786, ENSG00000224916, ENSG00000224963, ENSG00000224988, ENSG00000225046, ENSG00000225076, ENSG00000225098, ENSG00000225292,
ENSG00000225416, ENSG00000225446, ENSG00000225506, ENSG00000225511, ENSG00000225513, ENSG00000225522, ENSG00000225551, ENSG00000225585, ENSG00000225613, ENSG00000225640, ENSG00000225650, ENSG00000225728, ENSG00000225741, ENSG00000225746, ENSG00000225760, ENSG00000225774, ENSG00000225806, ENSG00000225832, ENSG00000225880, ENSG00000225969, ENSG00000225975, ENSG00000225979, ENSG00000226005, ENSG00000226212, ENSG00000226242,
ENSG00000226301, ENSG00000226314, ENSG00000226355, ENSG00000226435, ENSG00000226510, ENSG00000226515, ENSG00000226580, ENSG00000226604, ENSG00000226652, ENSG00000226747, ENSG00000226783, ENSG00000226803, ENSG00000226819, ENSG00000226864, ENSG00000226900, ENSG00000226912, ENSG00000227014, ENSG00000227028, ENSG00000227036, ENSG00000227110, ENSG00000227236, ENSG00000227262, ENSG00000227398, ENSG00000227482, ENSG00000227492,
ENSG00000227540, ENSG00000227543, ENSG00000227589, ENSG00000227634, ENSG00000227702, ENSG00000227706, ENSG00000227773, ENSG00000227775, ENSG00000227790, ENSG00000227832, ENSG00000227946, ENSG00000227953, ENSG00000227959, ENSG00000228002, ENSG00000228043, ENSG00000228144, ENSG00000228146, ENSG00000228175, ENSG00000228201, ENSG00000228265, ENSG00000228274, ENSG00000228288, ENSG00000228293, ENSG00000228323, ENSG00000228327,
ENSG00000228348, ENSG00000228350, ENSG00000228404, ENSG00000228432, ENSG00000228589, ENSG00000228616, ENSG00000228624, ENSG00000228700, ENSG00000228737, ENSG00000228750, ENSG00000228782, ENSG00000228835, ENSG00000228839, ENSG00000228897, ENSG00000228903, ENSG00000228917, ENSG00000228918, ENSG00000229112, ENSG00000229143, ENSG00000229155, ENSG00000229167, ENSG00000229291, ENSG00000229365, ENSG00000229407, ENSG00000229498,
ENSG00000229539, ENSG00000229609, ENSG00000229666, ENSG00000229776, ENSG00000229815, ENSG00000229862, ENSG00000229906, ENSG00000229931, ENSG00000229947, ENSG00000230021, ENSG00000230084, ENSG00000230091, ENSG00000230137, ENSG00000230138, ENSG00000230201, ENSG00000230310, ENSG00000230438, ENSG00000230457, ENSG00000230530, ENSG00000230570, ENSG00000230641, ENSG00000230647, ENSG00000230658, ENSG00000230695, ENSG00000230715,
ENSG00000230731, ENSG00000230832, ENSG00000230866, ENSG00000230918, ENSG00000230952, ENSG00000230955, ENSG00000230992, ENSG00000231113, ENSG00000231154, ENSG00000231160, ENSG00000231162, ENSG00000231170, ENSG00000231188, ENSG00000231196, ENSG00000231207, ENSG00000231294, ENSG00000231471, ENSG00000231625, ENSG00000231703, ENSG00000231707, ENSG00000231711, ENSG00000231770, ENSG00000231793, ENSG00000231840, ENSG00000231856,
ENSG00000231881, ENSG00000231988, ENSG00000232022, ENSG00000232098, ENSG00000232202, ENSG00000232208, ENSG00000232298, ENSG00000232334, ENSG00000232445, ENSG00000232504, ENSG00000232624, ENSG00000232788, ENSG00000232874, ENSG00000232987, ENSG00000233038, ENSG00000233044, ENSG00000233058, ENSG00000233246, ENSG00000233255, ENSG00000233352, ENSG00000233396, ENSG00000233672, ENSG00000233703, ENSG00000233780, ENSG00000233797,
ENSG00000233836, ENSG00000233937, ENSG00000233975, ENSG00000233998, ENSG00000234043, ENSG00000234062, ENSG00000234193, ENSG00000234279, ENSG00000234350, ENSG00000234393, ENSG00000234509, ENSG00000234535, ENSG00000234690, ENSG00000234928, ENSG00000235010, ENSG00000235020, ENSG00000235021, ENSG00000235035, ENSG00000235042, ENSG00000235062, ENSG00000235084, ENSG00000235159, ENSG00000235189, ENSG00000235200, ENSG00000235214,
ENSG00000235237, ENSG00000235280, ENSG00000235308, ENSG00000235354, ENSG00000235371, ENSG00000235438, ENSG00000235494, ENSG00000235501, ENSG00000235636, ENSG00000235663, ENSG00000235685, ENSG00000235811, ENSG00000235910, ENSG00000236008, ENSG00000236021, ENSG00000236035, ENSG00000236053, ENSG00000236153, ENSG00000236168, ENSG00000236200, ENSG00000236318, ENSG00000236341, ENSG00000236347, ENSG00000236352, ENSG00000236514,
ENSG00000236519, ENSG00000236527, ENSG00000236542, ENSG00000236591, ENSG00000236643, ENSG00000236658, ENSG00000236751, ENSG00000236807, ENSG00000236816, ENSG00000236848, ENSG00000237027, ENSG00000237118, ENSG00000237126, ENSG00000237166, ENSG00000237169, ENSG00000237265, ENSG00000237298, ENSG00000237301, ENSG00000237352, ENSG00000237361, ENSG00000237490, ENSG00000237494, ENSG00000237525, ENSG00000237601, ENSG00000237637,
ENSG00000237643, ENSG00000237655, ENSG00000237753, ENSG00000237775, ENSG00000237799, ENSG00000237854, ENSG00000237879, ENSG00000237888, ENSG00000237945, ENSG00000238058, ENSG00000238085, ENSG00000238123, ENSG00000238164, ENSG00000238166, ENSG00000238221, ENSG00000238279, ENSG00000238287, ENSG00000238290, ENSG00000238344, ENSG00000239523, ENSG00000239569, ENSG00000239969, ENSG00000240006, ENSG00000240216, ENSG00000240992,
ENSG00000241146, ENSG00000241286, ENSG00000242073, ENSG00000242136, ENSG00000242154, ENSG00000242162, ENSG00000242198, ENSG00000242242, ENSG00000242686, ENSG00000242797, ENSG00000243225, ENSG00000243243, ENSG00000243403, ENSG00000243583, ENSG00000243832, ENSG00000243995, ENSG00000244036, ENSG00000244039, ENSG00000244167, ENSG00000244245, ENSG00000244255, ENSG00000244300, ENSG00000244361, ENSG00000244480, ENSG00000244619,
ENSG00000244668, ENSG00000244879, ENSG00000245281, ENSG00000245322, ENSG00000245330, ENSG00000245468, ENSG00000245552, ENSG00000245750, ENSG00000245910, ENSG00000245958, ENSG00000246334, ENSG00000246889, ENSG00000247317, ENSG00000247324, ENSG00000247844, ENSG00000248050, ENSG00000248101, ENSG00000248227, ENSG00000248235, ENSG00000248275, ENSG00000248278, ENSG00000248461, ENSG00000248503, ENSG00000248682, ENSG00000248717,
ENSG00000248740, ENSG00000248821, ENSG00000248996, ENSG00000249175, ENSG00000249240, ENSG00000249262, ENSG00000249378, ENSG00000249406, ENSG00000249572, ENSG00000249590, ENSG00000249661, ENSG00000249673, ENSG00000249679, ENSG00000249740, ENSG00000249786, ENSG00000249888, ENSG00000249898, ENSG00000249967, ENSG00000250061, ENSG00000250222, ENSG00000250244, ENSG00000250247, ENSG00000250264, ENSG00000250282, ENSG00000250299,
ENSG00000250362, ENSG00000250496, ENSG00000250508, ENSG00000250568, ENSG00000250622, ENSG00000250634, ENSG00000250644, ENSG00000250678, ENSG00000250900, ENSG00000250914, ENSG00000250938, ENSG00000250999, ENSG00000251003, ENSG00000251026, ENSG00000251131, ENSG00000251151, ENSG00000251161, ENSG00000251184, ENSG00000251301, ENSG00000251396, ENSG00000251604, ENSG00000251675, ENSG00000251685, ENSG00000252139, ENSG00000252192,
ENSG00000252200, ENSG00000252211, ENSG00000252839, ENSG00000253047, ENSG00000253111, ENSG00000253120, ENSG00000253172, ENSG00000253196, ENSG00000253257, ENSG00000253320, ENSG00000253330, ENSG00000253428, ENSG00000253477, ENSG00000253535, ENSG00000253549, ENSG00000253552, ENSG00000253582, ENSG00000253603, ENSG00000253666, ENSG00000253669, ENSG00000253695, ENSG00000253720, ENSG00000253819, ENSG00000253852, ENSG00000253865,
ENSG00000253882, ENSG00000253959, ENSG00000253981, ENSG00000254067, ENSG00000254091, ENSG00000254233, ENSG00000254363, ENSG00000254367, ENSG00000254635, ENSG00000254678, ENSG00000254680, ENSG00000254692, ENSG00000254699, ENSG00000254732, ENSG00000254842, ENSG00000254854, ENSG00000254929, ENSG00000254979, ENSG00000255045, ENSG00000255054, ENSG00000255073, ENSG00000255104, ENSG00000255121, ENSG00000255144, ENSG00000255159,
ENSG00000255200, ENSG00000255236, ENSG00000255254, ENSG00000255267, ENSG00000255292, ENSG00000255400, ENSG00000255439, ENSG00000255507, ENSG00000255508, ENSG00000255533, ENSG00000255568, ENSG00000255585, ENSG00000255663, ENSG00000255730, ENSG00000255835, ENSG00000255921, ENSG00000255968, ENSG00000255992, ENSG00000256028, ENSG00000256030, ENSG00000256100, ENSG00000256128, ENSG00000256159, ENSG00000256164, ENSG00000256206,
ENSG00000256372, ENSG00000256377, ENSG00000256407, ENSG00000256448, ENSG00000256464, ENSG00000256514, ENSG00000256566, ENSG00000256594, ENSG00000256632, ENSG00000256646, ENSG00000256861, ENSG00000256925, ENSG00000256950, ENSG00000256966, ENSG00000256969, ENSG00000257065, ENSG00000257135, ENSG00000257221, ENSG00000257252, ENSG00000257303, ENSG00000257327, ENSG00000257341, ENSG00000257379, ENSG00000257433, ENSG00000257489,
ENSG00000257512, ENSG00000257622, ENSG00000257767, ENSG00000257800, ENSG00000257808, ENSG00000257830, ENSG00000257839, ENSG00000257878, ENSG00000257921, ENSG00000257924, ENSG00000258017, ENSG00000258082, ENSG00000258101, ENSG00000258186, ENSG00000258285, ENSG00000258311, ENSG00000258325, ENSG00000258384, ENSG00000258404, ENSG00000258446, ENSG00000258465, ENSG00000258474, ENSG00000258503, ENSG00000258504, ENSG00000258527,
ENSG00000258529, ENSG00000258539, ENSG00000258620, ENSG00000258653, ENSG00000258658, ENSG00000258665, ENSG00000258671, ENSG00000258674, ENSG00000258728, ENSG00000258790, ENSG00000258881, ENSG00000258887, ENSG00000258897, ENSG00000258924, ENSG00000258941, ENSG00000258957, ENSG00000258982, ENSG00000258999, ENSG00000259003, ENSG00000259060, ENSG00000259066, ENSG00000259080, ENSG00000259164, ENSG00000259171, ENSG00000259235,
ENSG00000259251, ENSG00000259319, ENSG00000259347, ENSG00000259349, ENSG00000259354, ENSG00000259370, ENSG00000259409, ENSG00000259467, ENSG00000259498, ENSG00000259522, ENSG00000259573, ENSG00000259579, ENSG00000259595, ENSG00000259641, ENSG00000259687, ENSG00000259699, ENSG00000259738, ENSG00000259774, ENSG00000259784, ENSG00000259799, ENSG00000259826, ENSG00000259863, ENSG00000259867, ENSG00000259910, ENSG00000259923,
ENSG00000259943, ENSG00000260000, ENSG00000260018, ENSG00000260057, ENSG00000260101, ENSG00000260156, ENSG00000260170, ENSG00000260173, ENSG00000260209, ENSG00000260213, ENSG00000260219, ENSG00000260233, ENSG00000260249, ENSG00000260281, ENSG00000260282, ENSG00000260342, ENSG00000260352, ENSG00000260404, ENSG00000260420, ENSG00000260430, ENSG00000260455, ENSG00000260475, ENSG00000260493, ENSG00000260498, ENSG00000260526,
ENSG00000260565, ENSG00000260571, ENSG00000260702, ENSG00000260706, ENSG00000260714, ENSG00000260729, ENSG00000260735, ENSG00000260778, ENSG00000260782, ENSG00000260914, ENSG00000260927, ENSG00000261054, ENSG00000261067, ENSG00000261071, ENSG00000261094, ENSG00000261130, ENSG00000261147, ENSG00000261215, ENSG00000261235, ENSG00000261348, ENSG00000261423, ENSG00000261431, ENSG00000261439, ENSG00000261459, ENSG00000261485,
ENSG00000261514, ENSG00000261553, ENSG00000261574, ENSG00000261575, ENSG00000261595, ENSG00000261691, ENSG00000261717, ENSG00000261832, ENSG00000261864, ENSG00000261884, ENSG00000262001, ENSG00000262099, ENSG00000262304, ENSG00000262352, ENSG00000262445, ENSG00000262481, ENSG00000262583, ENSG00000262660, ENSG00000262681, ENSG00000262728, ENSG00000262759, ENSG00000262772, ENSG00000262801, ENSG00000262879, ENSG00000263020,
ENSG00000263212, ENSG00000263219, ENSG00000263293, ENSG00000263343, ENSG00000263620, ENSG00000263627, ENSG00000263648, ENSG00000263809, ENSG00000263884, ENSG00000263917, ENSG00000263934, ENSG00000264057, ENSG00000264066, ENSG00000264070, ENSG00000264093, ENSG00000264176, ENSG00000264289, ENSG00000264300, ENSG00000264404, ENSG00000264443, ENSG00000264488, ENSG00000264527, ENSG00000264545, ENSG00000264630, ENSG00000264772,
ENSG00000264775, ENSG00000264813, ENSG00000264914, ENSG00000264920, ENSG00000265028, ENSG00000265257, ENSG00000265758, ENSG00000265799, ENSG00000265888, ENSG00000266117, ENSG00000266473, ENSG00000266501, ENSG00000266575, ENSG00000266824, ENSG00000266913, ENSG00000266929, ENSG00000266955, ENSG00000266959, ENSG00000266969, ENSG00000266973, ENSG00000266994, ENSG00000266997, ENSG00000267001, ENSG00000267002, ENSG00000267022,
ENSG00000267036, ENSG00000267059, ENSG00000267084, ENSG00000267110, ENSG00000267140, ENSG00000267144, ENSG00000267166, ENSG00000267173, ENSG00000267174, ENSG00000267179, ENSG00000267228, ENSG00000267239, ENSG00000267261, ENSG00000267280, ENSG00000267282, ENSG00000267322, ENSG00000267335, ENSG00000267340, ENSG00000267375, ENSG00000267385, ENSG00000267395, ENSG00000267396, ENSG00000267446, ENSG00000267475, ENSG00000267518,
ENSG00000267530, ENSG00000267629, ENSG00000267642, ENSG00000267676, ENSG00000267750, ENSG00000267751, ENSG00000267852, ENSG00000267858, ENSG00000267986, ENSG00000268061, ENSG00000268173, ENSG00000268186, ENSG00000268230, ENSG00000268400, ENSG00000268434, ENSG00000268643, ENSG00000268744, ENSG00000268750, ENSG00000268784, ENSG00000268790, ENSG00000268858, ENSG00000268870, ENSG00000268903, ENSG00000269026, ENSG00000269054,
ENSG00000269139, ENSG00000269145, ENSG00000269307, ENSG00000269476, ENSG00000269516, ENSG00000269533, ENSG00000269580, ENSG00000269680, ENSG00000269711, ENSG00000269749, ENSG00000269755, ENSG00000269761, ENSG00000269921, ENSG00000270024, ENSG00000270136, ENSG00000270177, ENSG00000270243, ENSG00000270244, ENSG00000270299, ENSG00000270316, ENSG00000270344, ENSG00000270435, ENSG00000270504, ENSG00000270562, ENSG00000270578,
ENSG00000270673, ENSG00000270694, ENSG00000270711, ENSG00000271040, ENSG00000271049, ENSG00000271086, ENSG00000271099, ENSG00000271119, ENSG00000271200, ENSG00000271284, ENSG00000271343, ENSG00000271361, ENSG00000271380, ENSG00000271399, ENSG00000271430, ENSG00000271443, ENSG00000271483, ENSG00000271495, ENSG00000271538, ENSG00000271616, ENSG00000271714, ENSG00000271779, ENSG00000271888, ENSG00000271949, ENSG00000272081,
ENSG00000272086, ENSG00000272104, ENSG00000272146, ENSG00000272162, ENSG00000272172, ENSG00000272259, ENSG00000272273, ENSG00000272277, ENSG00000272281, ENSG00000272282, ENSG00000272298, ENSG00000272384, ENSG00000272438, ENSG00000272459, ENSG00000272502, ENSG00000272524, ENSG00000272556, ENSG00000272562, ENSG00000272617, ENSG00000272645, ENSG00000272647, ENSG00000272662, ENSG00000272663, ENSG00000272677, ENSG00000272721
